# vasoactive intestinal polypeptide receptor activity

Organism: Xenopus tropicalis
Source: Gene Ontology annotations
Aspect: molecular function
Evidence codes: IBA biological aspect of ancestor; IEA electronic annotation

Combining with vasoactive intestinal polypeptide to initiate a change in cell activity.

Genes annotated directly (1):
- vipr1 (vasoactive intestinal peptide receptor 1): enables, IEA; IBA

Genes annotated directly: enables, IEA (4):
- sctr (secretin receptor)
- LOC100492996 (vasoactive intestinal polypeptide receptor)
- vipr2 (vasoactive intestinal peptide receptor 2)
- adcyap1r1 (adenylate cyclase activating polypeptide 1 (pituitary) receptor type I)

Identifier: GO:0004999
Parent terms: is a G protein-coupled receptor activity
